Organism: Drosophila melanogaster
Source: Gene Ontology annotations
Aspect: biological process
Evidence codes: IEA electronic annotation; ISS sequence or structural similarity

Genes annotated directly (2):
- CG42458 (uncharacterized protein): involved in, ISS
- CG10341 (uncharacterized protein): involved in, IEA

Further genes annotated to more specific terms (10):
Unr, Mt2, mbf1, larp, MTPAP, Imp, bol, lin-28, Syp, CG46385

GO term: RNA stabilization
Prevention of degradation of RNA molecules.
Identifier: GO:0043489
Parent terms: is a regulation of RNA stability; is a negative regulation of RNA catabolic process
Child terms with annotated genes: tRNA stabilization (2); mRNA stabilization (8)
